Fetal Growth Retardation (part 2 of 2)
Homo sapiens, Harmonizome dataset CTD Gene-Disease Associations

slow or limited development during the fetal period (sensu Mus: from E14 through birth) (Mammalian Phenotype Ontology, MP_0004201)

Link: http://ctdbase.org/detail.go?type=disease&acc=MESH:D005317
Set type: disease
Association: gene-disease associations by manual literature curation
Measurement: association by literature curation

Genes, continued:
SEMA3E SPARCL1 NFATC3 RBM47 METTL3 PPP2R2C RGN SESN1 FCGR2B CAMKK2 EMP2 CBX5 GART ARNT2 HDAC4 RPL31 NDUFV2 TNS3 MFAP4 BMF STK17B CCS RPS7 PRIM2 ATAD2
FBP2 CAVIN3 COTL1 TRAP1 DLC1 PRKDC CBR3 COL27A1 EED PCDH17 CLIC6 COL11A2 KANK4 FSTL3 RAD1 NSG1 EPHB1 FERMT1 COX11 MFAP5 VEZF1 SYNJ2BP RUNDC3B TNNT3 SUZ12
MRPL45 MYL11 CFL2 SLC22A17 S1PR5 MSRB2 MIA UBE2E2 NAF1 HSPB8 CPT2 GAST ERMAP TULP1 NT5M SNRNP27 RNF217 SEC61A1 RASGRP1 GARS1 PINK1 RPL7 HDAC5 PCTP TFAP2A
FDX1 FCGR2A GDF10 GLI1 IL16 GPSM2 CEBPD CBL HBA1 ACSS2 PLD2 HNRNPK FADS3 TWIST1 DHRS2 NRXN1 LRG1 PTPRK CLDN7 HSPB6 ST3GAL5 BHLHE41 CADM1 ARG1 MAFF
BEX4 WNT1 HLA-G RAPGEF6 CTSA MRPL16 DNPEP CHKB NRM ZC3H13 TMEM107 REC8 ZP3 ATP6V0D1 OPHN1 RBP2 SH3GL2 MMP23B RNPS1 SEPTIN8 ARID3A EIF2B3 MIP SBSN ELOA
SETX SLC2A6 OSR1 INSL6 CD27 KLF1 ARHGAP45 ATP6V0B MMP17 GNB4 CLN3 PLS1 SPDEF MTHFD2L SMURF1 PTPRM LRRC8C SOCS6 GPR88 SHROOM3 HUS1 STX12 SULT1E1 MAP3K1 GCHFR
YWHAH KRT14 FZD7 POLG TSHR CCL8 ALOX12 SRSF5 CARS1 THBS2 CA2 UCP1 BDKRB2 HLA-B DCT CRISPLD2 PLA1A HTR1A QSOX1 SLC5A3 LAPTM5 IFNGR2 H2BC21 PTBP2 KCNMB4
RYR3 SYT4 TTC23 ZCCHC24 ABI2 SLC7A6 SIPA1L1 TPD52L2 UBA1 AMN PREB HDAC7 NANS CLCA2 MIS18A DYRK3 EMCN CENPL NDUFB9 NDUFB4 SH3GL3 HIRIP3 STEAP2 KDM5A PBX3
CAP1 PRPF40A UBE2S NDUFA6 LRPPRC AP3D1 TTL SART1 LRRC8D CUL4B ZDHHC14 ERBIN PHKA2 ARID4A CLDN23 CABYR ABHD12 NIN ABCB11 BEGAIN DDX19A RBM42 SPAG7 TEX264 PRAG1
GRK4 CERS2 PIGB CD55 CPT1B STOM ERO1A NRP2 SLC4A1 AGR2 UBB DNAJA2 DBN1 CAD DLAT KCNJ2 TREX1 LIPG DAP PPP2R1A GINS1 MYH9 ABL1 SKP2 SERPINC1
NR4A3 VPS13B MPHOSPH6 ADCY8 MCCC1 GPR146 EHMT1 MLYCD EBPL PDAP1 OLFML1 STK38L PREPL BAG5 USO1 PDGFD SLC66A2 TERF2 NMNAT2 NAPA SHB NEB MCOLN2 ZNF354A RTN4IP1
UBE2V2 ORAI1 EIF5B LILRB4 POLR2F CLSTN1 TLCD4 HSBP1 TSPAN2 KRT80 EIF4H TGIF2 MT4 MXRA7 TEAD1 ATRNL1 PDE8A VARS1 ITGAX C4B COX5B MRAS GRB14 IL1RAP PSMB10
ARL6IP5 CCT5 CACNA1C SMARCA4 BMPR2 RPS27L IL17A EIF4G1 NME2 KPNB1 GDA ILK PPM1D LXN GRPEL1 FTH1 CPSF6 SOX13 SPCS2 ITGAE CPEB1 BEX1 MND1 H1-3 APBB1
FIS1 OTUD7B PSMD2 TTLL12 GAB2 LIG4 CDON HLA-E JPH1 ASAH2 LAT2 NXN CD3E SPR ECHDC3 NIP7 RAB12 PPP1R9A PRICKLE2 PMPCB PAK6 SMC6 PCMTD1 GPCPD1 ZNF676
ADIRF HBZ SNAPC2 CAST VPREB3 EMC4 TP53INP1 WRAP53 ADH7 DIO3 ADAMTSL1 PNMA2 CELA3B USP28 KLF16 RPL13 NINL AMY2B PTN TREX2 HS6ST3 HP SNX18 FGFR3 JAG1
SLC6A3 PMP22 PHYH HOXA1 TPO PCSK5 FLNA EGLN1 MED1 ATP6V1A CRYZ PSME1 TPT1 DLGAP4 PCSK1 SNCB OS9 MTFR1 AKTIP SYTL2 MTRR IL18R1 MTA1 GYPC KTN1
NUP54 EFNA5 BICD1 B4GALT6 CCR9 POLD3 LAP3 BCO2 GLP1R RNF144B YPEL2 SLC66A3 NRIP3 PNPO CD99L2 AHCTF1 STAMBPL1 GNA11 CUX2 PGM2 COPB2 IFT80 DNAJC1 USF2 PEX3
LDB3 PDCD4 CD38 CDKN2C RFC4 MX2 CYP2S1 LAMA5 ALDH3A1 PPA2 KIFC3 BCO1 PITPNA CLPX WNT2B KCNJ16 AGPAT4 TTF2 NPEPPS APLP1 NSFL1C TLN1 SLC39A11 EIF1AX GDE1
CLEC11A QKI RYBP PRODH2 SRSF6 PPP1R15B ISCA1 ELAVL2 TMEM98 TLE3 ANXA11 OXR1 SAA4 HNF1B ACER2 CFI DYNLL1 MECOM IMPACT RUFY3 KIF18B INPP5D GRM1 ADCYAP1 IFIT2
NSDHL GREB1 SMC2 GOLM1 RPS9 MTF1 PRPSAP1 CYP2C19 CPO KANK3 MEX3D PNPLA4 MAP6D1 OBSCN RRP1 C1QTNF12 RNFT2 ARL10 MCF2 SS18L1 SNX19 IQCB1 DCLRE1B XKR8 GFOD2
LYPD6B EXO5 TOP3B SEMA3D CCDC124 LSM12 XRCC3 RGS5 DRD4 IGFALS CCL22 TNFAIP2 SOX17 SLC5A1 P2RY2 HLA-A ACTN2 ANAPC5 SOSTDC1 C8A KLHL7 ATOSA GNG7 FAF1 SBK1
SNX16 PFKFB2 LARP6 KCNE3 CAMK1D LFNG NR2C1 MFAP2 CCT8 PHB2 EPC1 PKMYT1 TMF1 PEX2 PPM1G RPS27A SCAMP5 TAPBP CNP VPS13A MEIS1 SMARCC1 MAP6 INPP4B PTRH1
CMTM6 RPRM FZD8 PPFIBP2 UPP2 UBE2K TOMM70 FABP6 ZCCHC7 HECA NDUFS2 RRAGC PTPRA ABR ANO1 GTF2B ELOVL7 FZR1 ABCG5 CRHR1 CAPG NQO2 RBM3 CHRM3 UGT2B7
CCKBR PSMA1 CAMK2D LAMP2 C5 KCTD15 SLC25A36 CPA1 DAAM1 HLA-DQA1 ANP32B PRMT2 EWSR1 RPL9 WFDC1 KRT16 SLC27A3 BANF1 NDUFB8 LGALS4 DNASE1 KHDRBS1 MYCBP TBL1X TIFA
IDS PGLYRP1 WIPF1 SOCS5 PACSIN2 TSPAN5 ENHO SHC2 ART1 LDLRAD3 BCORL1 HACE1 PPIE CRYBA4 SLC4A3 VPS53 RSPRY1 SIPA1L3 WDFY3 LPAR2 ACKR2 SLITRK6 EFR3A NOVA2 GPRIN1
N4BP3 FHDC1 RNLS ALPK3 MCPH1 FBXW9 ASCC2 MAD2L1BP PCSK9 NR5A1 HSD17B3 AOC1 CLDN3 CCR7 QDPR AQP5 RPS12 MT-ND1 GATA2 SCHIP1 PSMD14 RGS8 KLC1 PRIM1 HNRNPF
HCRT CLK1 CLK4 PDCD2 EXOSC4 ARMCX3 NUF2 HLA-DMA GRIK5 IL32 PXDN POLB GPRC5B INTS6 SURF4 KYNU CIT CRY2 SGK3 PLEKHB1 PNISR SLC16A2 ROBO1 CYB5R1 MED13L
ICA1 SYVN1 CDS1 RPL24 SATB2 SMAD2 UGT1A10 LIF CCR2 BAG1 GRM5 NRAS HHEX ALPP ATP6V0C DDB1 RPL21 IFI35 ITGB7 FAM20C PCYT2 HSPB7 CSF3R DDX1 FGF13
SDHD MMP15 EPS15 STK4 ATG12 PKP4 CD200 RBPJ MUTYH SAP18 DNAJC2 COX7A2 SSBP1 FAIM SPRY1 RIPK4 PANK1 PSMB9 PSMB4 CDT1 IL4R GLRA2 NDC80 CASTOR1 RELT
LAPTM4A RUFY1 TARBP2 ADAMTS12 RPP21 RDH14 MDP1 TMIE TRIT1 RANBP6 ASB7 APH1A TRAPPC3 DGCR6 NPAS3 CLASP1 HIC2 CELF4 NCLN PDIK1L MAPKAPK2 ALOX15 ATR PIDD1 NUP210
UQCRB CCDC80 IDH3B KCNE2 ROBO2 SACK1D SUCLA2 PTPRR CLIP4 SEC63 ZFHX3 TRAIP JARID2 RBM24 RAD51B DPT UBFD1 CTNND2 MMP16 CRIM1 BNIP2 SRI PALM2AKAP2 PARVA CFH
HTATIP2 IL33 GABRG2 SRSF10 SERPINA3 NIPBL UBE3A TBK1 KPNA3 TRIM28 ABHD3 FGF12 REEP5 KHK DBH CRYAA MEF2D CD163 SERPINA10 TRIO VIP PTPN12 ETHE1 QPCT FXR1
MSRA LRPAP1 ARHGAP26 KCNK2 RND1 NHERF1 PCYT1A PPFIBP1 GALNT10 MAP3K4 SLC22A4 MAGED2 VAMP1 WFS1 TPBG DMGDH COQ10B PAPOLA DUSP3 CLDN11 HAT1 VTI1B RDH16 SEMA5B SCEL
LY6G6C TRNP1 HDDC2 CALCOCO2 DCTN3 TRAPPC1 PHF8 HM13 HOXD9 CST7 ANGEL2 ZNF385B AHSP MSI1 RNF8 GNG10 PCGF1 ASPSCR1 RWDD4 DOLPP1 CPNE4 ZBTB18 ARHGAP8 RNF181 SYNPR
CHCHD7 VTI1A DRC8 ZFP62 THSD4 YLPM1 HABP4 PHKA1 WIPF3 PHF13 MGST2 SERPINA7 IFNGR1 A2M TBX21 MSMB CDK2AP2 PNLIP INPP1 PCM1 TOMM40 CPM JMJD1C CLEC2D FXYD1
NDUFB2 HMGN1 CSNK1E SLC28A2 TDRD7 FILIP1L EHD1 NFE2L3 CISD1 NDUFS8 PTPRJ LTBP4 PSME3 RPS5 CDV3 PPP1R12A THY1 TPM4 AURKB XRCC5 DDAH1 SCP2 LNPEP PIMREG SYT1
RSRC2 CDC42EP3 XRCC4 TUBA1C NFATC4 CSRNP1 PMM1 TRPM4 PMS1 PLA2G1B STAG2 PITX2 KDM5B BCAT2 MSI2 G2E3 MLEC DCBLD2 FUCA1 JAG2 TIMM17A NDUFS4 LRBA PTPRN RHOBTB3
RTKN GPM6A DPP3 GPX7 IER5L CYFIP1 LSAMP FOXRED1 ENTPD3 MBOAT2 TM9SF1 ACAD10 TMEM184B ST8SIA5 PHF5A TMEM125 KAT7 UBLCP1 MIR375 SH3D19 MRPS31 VDAC3 LRRC28 HOXA7 SLC4A8
MAML2 ILDR2 RNF126 FZD10 FCHO2 MRPS11 IGDCC3 ADAM23 MSL1 DDX54 LUZP1 LGALSL GPRIN3 B3GALT1 TSEN15 RAI2 SLC25A17 POLR2H CCDC127 TRIM39 RGMA AK7 GHRL PHLDA2 HMGA1
H3C13 GPAT2 SMC1B WDR27 ASB12 VSTM2A PGD NEURL4 MAP3K12 CHD2 TRA2A SLC22A11 GAS2 SNRK ADAM19 PITPNC1 SLC25A33 GDPD3 SLCO2B1 MAP7 LIMCH1 WDR1 DACT2 STBD1 OMD
TCF12 GALNT1 PGM2L1 NPL PPP1R2 TUFT1 DTNA NDUFA3 RPL13A UPB1 CPNE8 CXXC5 SHC1 NARS1 AASS LAMA4 USP1 MAT1A EGLN3 TRH ECT2 LAMB2 PRKAR2A MARCO NCOA7
NMT2 PDE2A MYOD1 BDH2 MMP11 NEUROD1 PRDM1 IFI6 GTPBP2 POLQ SIRT3 CAPNS1 PSD3 TNNI2 OLAH CXCL16 CTSV PEF1 NADSYN1 LRRK1 DSC1 TMEM205 TAF6 LRRC56 TIMM17B
MRAP2 TMPRSS4 ANAPC7 CAMSAP1 COL9A1 ALPG KCTD20 RAB22A MPV17L STT3B TMEM108 INSC ALG9 KCNE4 SFXN5 ATXN7 SLC16A14 GGNBP2 SIX3 DPF3 TMEM11 CNOT3 PRR7 XRN1 MRPL34
GTF2E2 SPATA2L MTFP1 YIPF3 STIM2 ZFP90 TSN MZF1 PPM1L ITGAV HSPA4L PDE5A EZH2 LAMC2 MAFB GSTM4 DUSP4 AUH YY1 TACC1 MACF1 RAB27B PLAC8 SLC4A7 LRP5
CKLF BRD2 AVPI1 GABRD RAB8B HMGN2 ANKRD10 HIBADH DDR2 GPR137B LHFPL6 SERP1 NEXN GOLGA4 CUL3 HEBP2 PNPLA8 TNIK ACSBG1 VPS35 BCL2A1 TDG KRR1 CHMP4C BCL2L12
POGK AGAP2 DOCK2 ALKBH7 RPS20 EDF1 CST8 CCL25 GRK3 FOXP2 KPNA6 DMTN PRR15L DLG2 ZC3H3 PSMA7 CHIA IL18BP TPR FLOT1 ATP1A3 PCDH8 AP2S1 HGS MPEG1
ESS2 ARHGEF3 PIGR VPS4A UBAP2 ACP3 MEX3B PSME4 NUP58 C2 DYNLRB1 NGEF PDE4A ERGIC1 NPEPL1 CRCP NTN1 DOCK5 HSCB SNAPC3 UBE2G2 ARFGEF3 FAM53B PIN4 DAZAP1
PLEKHH2 CRYBG2 GTPBP3 DCTD HAUS8 SBNO2 ATXN2 TESMIN SERPINA11 GAPVD1 MAPKAP1 MTMR9 CCDC91 NARS2 STRN4 TBC1D7 ACYP2 ASPNAT TAP1 ETS1 BRAF ACSL3 WT1 ALOX5AP HLA-DRB1
CPEB2 ABLIM1 N4BP2L1 STRA6 NEIL3 AADAT TMED2 CD53 SYN2 UBE2L3 WDHD1 B4GALT1 RHBG PSEN2 PPRC1 ETNK1 UBE2H NDUFA7 NUDT1 CABLES1 ATXN3 ADHFE1 ADAMTS5 PSMA6 ESM1
TLR1 CCR4 ZYX PHIP TRPV1 ITGA6 PRDX3 RBP4 IGFBP6 ISG15 CES4A MMS19 UVSSA SLC49A3 FBXL9P ATAT1 TMEM219 NECAB3 PRRG1 RTL8C MIR15B MIR222 ARTN IL18RAP TEAD2
AEBP2 VWA1 KLHL27 ZHX3 MEPCE PICK1 AP3S2 PIEZO1 CYP4A22 ABCA2 SURF6 GPR107 TASOR ISCU SH3RF3 AQR LYVE1 SMAP1 MRPL41 EIF2AK1 CLEC3B CCDC88C CCHCR1 VGLL4 PHF10
CD28 RETN HTR1B SNCAIP MAGEE1 ADAM2 PRKD1 SMYD5 DHRS7B GTF3A USP34 TIMM10B SPTLC2 PIF1 GEMIN2 SLC19A3 GATM OIT3 BMP7 ACTR3 S100A2 OSBPL5 HCCS LUC7L2 TRIM35
LRRC8A CYB5R2 LTC4S TANC2 ARFGAP3 MIB2 RPH3AL LRRCC1 LTA RGMB ACADSB TSLP NAV2 PYGB SGK2 WWTR1 SLC25A3 SLC26A2 SQOR AJUBA SLC67A1 SST KRT15 MAPK12 LTBR
EHMT2 NCOA4 BSCL2 PLAA RPA1 APOH CAVIN2 ECM1 DHODH PTBP1 TCN2 CDK5R1 C1R SMO RABGAP1L SPRY4 SYNJ2 PTPRG PPM1A PPP2R2A F11R RRS1 ETFDH HAND2 MIR27B
MIR15A TMSB15A XPOT PDIA2 AMY1A TUBGCP3 CHST8 CASQ2 SLC25A39 GPC2 NKIRAS1 PWP2 SNRNP200 ZNF593 RMDN2 SORCS2 KRTCAP2 MRPS16 TMEM204 PTTG1IP BRD1 TM2D1 RSBN1 PYCARD APOF
APPL1 HECW2 PRXL2A P3H2 XPO5 DEF6 HOXB2 SOST MYO9A SPPL2A ATG4B GPAA1 AFMID ELK1 MYCT1 ASPN PAX2 REPS1 CPT1C ADTRP TNNT2 TUT7 RNF152 ST8SIA3 SNRPF
PEX7 NDUFC1 GUCY1A2 NLK SMC5 STAC2 TMEM40 RPL29 DNAAF1 POMGNT1 USP4 ISY1 CMTM8 ONECUT2 AGPAT1 BICC1 RAB11FIP3 KCNG1 RIF1 SYN1 ATP5F1D EIF2S2 NISCH GFRA2 CGREF1
CCR3 CDH17 CST6 CNTF IL10RB ARRB1 FLNC SNX10 TOMM20 MANF RPS6KA2 PSIP1 SLCO3A1 RPS15 IRF6 RSRP1 GABRB2 ITGAL VMP1 EVI2A PLOD3 HNRNPA3 CREG1 SLC13A2 GAB1
FBXO30 ATP5IF1 MMUT GLRA1 DPYSL4 IMPDH2 MEOX2 SEMA3C NCAPD2 PPP2R2B RPN2 KCNQ2 SLC6A13 LMNB1 NABP1 GRIA1 ABCF1 HPCAL1 TIPARP KLF15 LTBP1 CNST FXR2 FUT1 KLRK1
TREM1 CHRD ADPGK PDSS2 INPP4A RAB6B GPC6 HOOK1 VPS29 CUEDC2 OCRL RREB1 UBE2D1 GABPB2 MED30 TFCP2 SLFN5 TAF5L ORMDL2 TBXT RAC3 CLCN4 CA14 BLK QTRT1
ZNF503 P3H3 PLPP5 CPNE1 PEX1 GFUS ANKHD1 RABEP1 GSE1 SART3 GDF3 TSPAN6 TMLHE LTN1 UBAC1 TSPYL4 RASGEF1B NIFK GALNT18 RASIP1 RRP15 SLC44A2 SERPINA12 ARHGEF5 RBM19
CCDC92 METTL6 FANCG RHEB RAD23A LRP8 SKAP2 IREB2 RAPGEF4 RARRES1 SGO1 RPL27A CBLB CDNF IMPA2 RBBP8 HSDL2 MYO5A CWH43 TMPRSS9 RASGEF1C CEP44 ZMAT4 CHODL STK32B
ZNF263 HENMT1 EEFSEC KIRREL2 NTF3 OLFM2 TOP1 NR2F6 PON3 UGT1A4 RPL10 CCK RIPK2 RASA1 RPS27 ALDH18A1 FUT8 SLC10A2 POLA2 COL7A1 GLI2 HIVEP1 TGM2 VPS36 CUBN
SCCPDH KCNQ3 NAT8 PXYLP1 CDIPT FANCB MUC13 ENTPD4 SUCNR1 FRAT1 WDR47 SCFD2 YTHDF2 TRIM26 PAQR8 IGSF11 PUM1 TMEM86A GTF2A2 CRELD1 SECISBP2 EXOC2 MYL3 EIF1AY RASSF7
DDX27 TCIM MOGAT2 TRAF3IP2 ABHD14A MDFIC SIRT5 CLCC1 CDH7 GOLGA3 GGCT FPR2 PRKAG1 IL15RA HAP1 FGGY UBXN1 BPHL CNOT7 APOLD1 LTV1 USP47 STMN3 BCCIP DIP2C
SLC8B1 ADRA2A LAPTM4B SOWAHC ACAD8 DERL2 SUSD4 CALN1 SCAPER SIK2 SLC4A11 PRR15 PCMTD2 HSPA12A PHF19 PECR TNFRSF25 MXI1 GNA13 AGO2 SLC7A7 GREM1 MDM4 PRKCG SERBP1
TGFB1I1 ABHD4 MPG ITPR3 AQP7 CLDN5 CASP10 FCER1G WWOX PDHB STK11 CCN3 CH25H CTF1 IFI27 TPP1 CRIP1 CMBL SCARB2 NDUFS1 SPSB1 TBL1XR1 ATP2B4 CHST6 RLF
MT-ND4 RABGEF1 PHF3 HNRNPH2 ITGB1BP1 ELF5 POU4F2 IGSF10 MARS2 IGSF8 RPS25 PCMT1 TBC1D15 EVA1A STON2 PLSCR2 H3-3A RND2 ACVR2A VAPB STARD5 LDLRAD4 EYA3 RHOD MICB
NKD2 NDUFB7 TP53INP2 HES2 REM2 SUSD3 DNASE2 FBXO2 HECTD1 FYRD1 GFRA3 MCEE TSGA10 PRELP TXNDC9 VANGL2 CUTC ARFGAP2 FRMD5 RBBP9 HEMK1 TMEM38B GABARAPL2 PBRM1 PNPLA7
TOR1AIP1 TSPAN3 DOK2 ARID1B CDADC1 ADAP2 WDR19 CHST11 NEDD1 WDR5 DOCK11 HACD2 NAPG ARHGEF18 CLSTN2 SPOCK3 STK40 MRPL33 SPCS3 RGS1 HSD17B6 PFKM CCNC ARHGDIB TLR6
SIGMAR1 USH2A CRACR2B SLC26A10P SLC6A7 C11orf24 ZNF689 SIT1 PIANP IPPK PODN SDK2 BICDL2 ZCWPW1 UBXN11 RPAP2 NSUN4 BICRAL STOML1 KIAA0930 TMCO4 ZNF316 OGFOD2 ZNF608 ELFN1
TG ALDH5A1 INHA DKC1 ALDH1L1 DMBT1 ANKRD37 FGF10 TOP2B FBN2 LIPA IDE HEY1 DYNLT3 SYT5 SMIM14 LIN7C KRT6A DNAJC21 EXOC3 RPL34 SEC13 PLXNB1 ANKRD22 XPNPEP2
CLDN6 PRSS12 PPIL4 DENND2D ADAM15 SKA3 RSRC1 WDR18 LSM4 SYNPO2 TBX2 KIF3C CDH16 TMED4 MRPS18A PMM2 GTF2F1 APBA3 PRUNE1 PRKG2 LIMS2 RTN4RL1 RBKS GALNT6 POLE4
ANKH TTPAL GOLIM4 TPCN2 UBE2M NDUFA9 VRK2 MYOM1 TRAFD1 NRAP GAK PLIN3 CETN2 NARF DYNC2I2 LRP11 UTP20 CDC37L1 ECI2 CEMIP2 MOB3B TRMT6 YARS2 MIS18BP1 PCSK1N
GPSM1 SKIC8 ATG3 CAPN7 MMP12 OPCML CHRNA5 SLC22A3 MYD88 AZIN1 TRIM2 DCK FSTL1 CHAF1B SRGN DNAJB4 MIR146A VPS45 TP53I3 RIN1 MTPN WBP4 KCNN2 DLL3 RAD51C
PITPNB MT1F CSPP1 HNRNPH1 PRDX5 ZFAND6 IL2RB ACKR5 PRODH ATP1B3 MSN AFM PRMT3 ALK MTNR1A FPGS THOC2 METAP2 FAM149A NAPEPLD MARK1 LIAS COPS4 RICTOR CREB3L2
VARS2 CLEC4E DCAF7 SMYD2 TSPAN18 ASH1L PPCS IMPDH1 EXOSC9 SEMA7A GREM2 SLC38A10 ANGPTL6 NRG4 EPHB4 GABARAP ABCA3 FTSJ1 GMPPA MRPL23 CDC73 SPEG NMNAT1 IGHM PIGP
PNRC2 SNX6 OSBPL8 MARCHF7 ZNF207 CEP68 DOP1B SEPTIN6 ENPP5 CLNS1A COL10A1 PRRG4 CREB3L1 ATP5PB GMPR NLN HIVEP3 PRRC2A ST6GALNAC4 ASXL2 CHIC2 SLC22A23 MYRIP IFT122 GANAB
RASAL2 ITGB3 HMBS LCP1 H3-4 PXN VKORC1 GNRHR VTN BGN GBE1 FADD TCTN1 HLA-DRA PKD2L2 PPFIA4 KRIT1 EPHA3 TMEFF2 GNG8 MYBPH RPL30 BCS1L MIR92B CHRND
SLC5A8 MRPL4 RNMT TNPO3 OSTC RPL18A CDC42EP5 ADCY10 GLT8D1 SLC35F2 GLDN TMEM33 GALNS ZFP91 KLK13 CDYL DVL2 SCML4 SRRM3 ATP6V0A2 LAD1 CHAC2 ARL16 MYL12A LACTB
CEP170 IGF2BP2 MAP4K1 FGF4 LHX6 ARID5A SUMF1 CDK19 SLCO4C1 SPRR1B RBM4 DENND5A DET1 PDZD8 NANOS1 EGFL7 SLC25A12 DMTF1 NDUFC2 SPAG4 ARHGAP17 SH3BP2 L3MBTL3 NAT8B SCN4B
YIPF6 GBP3 GJB6 SERPINB5 IFFO2 LRP6 APBB1IP PRKACA NCAPG2 FBXO31 RBM12B AXIN2 MYL4 CCT2 GABRA2 EPHX4 TRIM10 EGFL8 JOSD2 GAS1 CCDC134 NPC2 YBX2 PPP1R37 BAMBI
LOXL2 SLC39A4 DDX19B RBM45 SLC22A5 CXCL5 NPHS1 EDN3 AHSG SLC25A25 SMC4 SSTR2 GABBR2 FOXA1 EIF2AK2 LAMA3 TBX10 BAP1 GOLT1B CENPW CDK13 SAMM50 CDX2 GINS3 NADK
SHANK3 KCNA2 HPCA CKMT2 ARL1 TEAD4 NEDD8 PHF1 TDP1 SLC6A14 NODAL ULK2 CLIC3 HSPB2 PIK3C2G MT1M ATP6V1C2 PFAS OTX2 FXYD6 DGKG NMB CHD7 AGFG1 COQ7
MFAP3L COPG1 IARS1 VRK1 PDZD2 TTC39B SNX9 TRIM13 MTDH GRHL1 RCOR3 GGCX CETN3 HACD1 RGS20 PRPF38B NDUFV3 DDIAS CCNL2 FGFR1OP2 CSRNP2 XK CTTNBP2NL CNKSR3 NUP98
TCEA2 ZKSCAN1 ARHGEF6 NFX1 FAT4 SNRNP25 ANKRD17 LYNX1 KDM6A ELMO1 ATE1 TRIM14 PLIN5 SH3PXD2A MIB1 C1QTNF5 HEYL SP110 BLCAP ALPI AIF1 ITGB6 CDH11 GNAQ KIF20B
UGT2B15 AKR7A2 CCL17 SLC7A2 FHIT EFEMP1 ESRRA MITF H1-0 CD80 HSD3B2 HCLS1 IPO7 SLC25A22 PLXNA3 BIRC6 KMT2C NPHP1 RAG1 MPC2 HS6ST2 P2RY14 RAB5B TRIM54 HNRNPD
GAR1 OAZ1 ITM2C WDR45 AP3M1 APPL2 CLK3 MGAT1 IRF2BP2 PURB LARP1B GRIK1 CDKAL1 PRKX MASTL NDUFB3 RNF34 FAM110B RNF6 GNG12 GFPT2 VAMP4 SFXN3 FOLR2 PCBD1
RCBTB2 DNER ROBO4 SOX5 GOLGA2 TANC1 RAB15 CUL5 HCFC1 KIFAP3 DDX3Y MOSPD1 STARD13 RCL1 PCBP2 LY9 ZNF24 NCOR2 ZFP41 GATD3 ATP6V1E2 H4C12 PPP6R2 GPR37L1 PPP1R17
SPCS1 RFX2 FUNDC2 CEP72 INTS9 AP4S1 LACC1 RAB9B SRMS YJU2 BCDIN3D GPR137 APOO FOXO6 SELENOI KHNYN CROCC C1QL1 KCNN4 XIST LIMS1 TFCP2L1 ADCY3 AVIL MRPL19
AP2B1 SLC29A2 LARGE1 FOXO4 UBR4 NELFE PRPF19 S100A3 RPLP2 SMARCD2 RPL19 UIMC1 DSTN UXS1 POLG2 FKBP14 RFFL GNS TRAK2 ABCB9 FBXL20 PCDH18 BUB3 CPA2 ARHGAP24
PDCL3 RCC2 SPINT1 EVI5 RASSF5 MINPP1 TOR1A B3GALNT1 PPP4R3B SLC30A5 SH3BGRL3 PEX13 NUAK1 TCP11L2 UGT2A3 CERT1 DEPDC1 ATF7IP PHTF2 LAMTOR2 EMILIN2 DUSP9 CAPN6 TBCE CHRM2
ST6GAL1 DEPP1 IER2 ISG20 PNPLA6 GABBR1 HRH1 NOX1 WNT10B IGSF6 CD5L SDF2L1 PAWR STT3A MRPL49 IPO5 STRBP FBLIM1 AKAP9 PRKN STXBP6 PLCB3 TIMM13 PRRC2C GCNT1
MTARC2 SULT1D1P GLIPR2 PSMD13 MIR22HG HERC5 CLSPN PXMP4 ZHX2 GABRP ITPK1 MXD4 DCAF11 CTDSPL MSRB1 RDH10 CILK1 EZH1 SP4 ASGR2 ERC2 LONRF3 CCDC85B SBNO1 SNRPA1
ARAP2 COL4A5 PITPNM1 SLC25A19 CRLF1 TLR5 BAZ2B RNF103 POU2F2 GPHN KIF5A MIR122 KCNA1 GFM1 GLTP MYO7A HDHD3 MIR376C MC5R SMPD3 HPX GABRB1 TMEM222 SLX4 MTR
FERRY3 NCOA3 GPN3 DNAJB12 SULF2 PSMA4 TENM1 FAM89B DDX41 PLAGL1 SMPD4 SMIM11 ALKBH8 GET4 FUZ BMP8B SDR9C7 ZDHHC12 SRGAP3 FAM135A TRIM41 STAU1 SLC35D3 RBMX2 NTPCR
UBE2E3 HCP5 LIN9 GK5 TUBGCP4 MVB12A TNKS2 EPX TK2 HYAL1 YES1 RPN1 FLRT3 BCL2L13 NUDC SGPL1 SMAD9 TCF21 PRPF8 SP100 USPL1 WAS ETV1 GNAL RUVBL2
SLC30A2 SLC15A4 FASTKD4 GJB3 ASF1A RNF14 NKX2-1 SLC25A15 AMPH BST1 RPL28 ADSS2 DPH5 TLE5 FCHSD2 ARL3 TMBIM1 H2AZ2 TMEM45A ZFR CORO1C TFB1M AFAP1 BTC HPCAL4
SCARA5 DVL1 COPE BDKRB1 PIP5K1B PRSS23 OSMR MTTP CCL11 TGM1 HAS2 GNAI1 AVPR1A TLR9 SERPINA5 HAGH ABI1 KCNA3 FAIM2 SLC38A3 RFC1 THOP1 NAV3 SAR1A LDHC
PLSCR4 GABRA6 BTD BOP1 P2RY6 SNRPA GTF3C2 BBS4 CUL1 IL9 HR GTF2IRD1 FMOD CITED4 SSRP1 GPC4 CHSY1 NIT1 DIAPH3 MFHAS1 HIF3A TRERF1 NDC1 UBR2 CENPH
PEG3 GALR2 SLC39A7 SGPP1 IRAK3 HOMER2 RRAGD PTPRS PTP4A3 PABPC4 ST3GAL4 SLC1A6 STX1A PTPN11 PAPSS2 TFPI2 IL3 MIR497 EVPL ARMC6 IL1RAPL2 ZNF195 HNRNPA0 TAPBPL PTH2R
SMG5 ROM1 NFAT5 SENP3 DNALI1 UCP3 TRO LIPE NIPA1 PRR18 S100G CLDN18 MAP1S SLC25A38 IGLL1 UBL4A SARM1 COL21A1 NLRC5 DHX8 MRPL43 FADS6 CIAO1 SGPP2 H2AC13
RTCB AGK PARS2 ALG10B SFT2D2 ELP5 LY6G6D RPRML PYGO1 TRAPPC5 EIF1B RFX1 ABHD17B TIMM50 PARD3B MAST1 WDR86 COLGALT2 MTBP LYRM2 KLHL31 ZSWIM4 CHPF2 GZMM OVOL2
MED26 PEX11G ACVR1 DCLK3 SLC14A2 FGF5 CNDP2 ZNF346 SUV39H2 SMARCA5 PGLYRP2 DYNLT2 PPT1 HOXA5 DOCK9 WDR4 TRIM59 SALL1 GGPS1 MACROH2A1 RNF19B SMARCE1 PIN1 PURA PIK3R2
CD302 NPR2 LGALS9 JCHAIN TSC22D2 DSG2 ATP8A1 GPR155 NECTIN2 UCN NEO1 FEZ1 FNTA MEG3 FAR1 SUB1 MFSD2A PTPRN2 SH2B3 MSH3 AHCYL1 RHBDF2 LMO4 MIR21 HBP1
MTHFR F2RL1 HSPA1L GJA5 EOMES CD58 H4C8 MAFG PRPS2 FBXW7 RPLP1 TIRAP LTBP2 GJC1 TMEM163 ZFHX4 RAB27A SLC38A1 CNBP TROAP ARIH1 NDUFA13 CSPG4 AP1S2 PDE10A
GEMIN4 DNAJB5 RASGRF1 ALDH8A1 BSPRY TIMM8B EML4 KCNJ1 FOXA3 NEAT1 DHX58 MN1 PARP2 STK17A SNRPB TLE1 SERTAD2 MOCOS PLCG2 ABCD2 CREB5 MNS1 PIK3CB SASH1 TOX3
PHF20L1 SORD ISLR2 PYY RALY DENND1C KIF7 MFN2 CA7 SCG2 FAM167A ZBTB11 ZIC4 ATP5F1C ABLIM2 C8orf33 HIGD2A MESP1 CHRNA1 OSM ITM2B ZFPM1 CRYBB3 PCYOX1L CLXN
KRT4 UBE2D4 PRP4K PAOX TIMP4 KCTD11 SMG6 PGAP6 LOXL3 RCN2 GRM4 GMPPB RETREG1 SLC39A1 SLC23A3 PGAP2 MED12 DUSP16 TBX18 SEMA6B FOXD4 L1TD1 PLEKHA8 GNGT2 ABCE1
CHMP3 NKAIN4 PCNT CHST15 SCN9A PSMG3 COX7B2 CYS1 MRAP RAD54L2 BCL6B GNA14 SCLY GMDS MYCBPAP GATAD2B ATP6V0D2 SGSH INPP5A INPP5K CKAP2L FEM1A ST8SIA4 SRPRB SNF8
TMEM127 PLAG1 PTGER3 THAP3 ASPDH DEDD2 BARX1 IQGAP3 SCAMP1 RLIM SIDT1 NICN1 RBM26 RNASEH2C COPS6 SNX33 PFKP TMEM201 ASAP2 ZKSCAN3 PAQR6 GATB ZFC3H1 MAP3K8 SDK1
MRPL28 HECTD3 ZNF665 CCDC137 FAM149B1 NAA25 MED18 MARCHF1 SRFBP1 ODAD1 VSTM2B PPIA KRT10 RAB5A ASIC1 TMED5 MST1 UQCRFS1 THPO ADD1 PIM3 MACROD1 PLD3 ABCB6 SPRED2
CHCHD10 NUP155 APBB2 PSMD6 UPF3B FLT4 PALS2 MYO10 ANKRD11 SMURF2 SLC3A1 DRAM1 EPS8L2 TENT5C RPL41 GPATCH4 ANPEP IFIT3 MAN2B1 PIK3R5 UROD COX7A1 PACSIN1 DAD1 ASIC2
CNTN1 OPA1 ITGA8 SKA1 AMH FAM111A HDGF CTCF GLRX3 MATN2 NHERF2 MIR204 MFN1 KLHL21 GFPT1 IFI44L COX8BP DEPDC1B FNTB FURIN BCKDHA FRMD4B ABHD14B PDCD6IP OTUB1
CRYBB1 RGS19 CACNA2D3 COLGALT1 PTER USP40 STK16 ACBD7 SPECC1 EMC6 ZNF467 SPINK4 AAGAB CIP2A SORCS3 DCLK2 TMEM161A DKKL1 HNRNPUL1 PTK7 DIMT1 ADAMTSL5 ARHGAP32 RNF216 CCDC14
INTS6L HNRNPDL CHST9 CASQ1 DND1 SAMD5 CCDC106 SIGIRR DHDDS AMIGO1 SVIP LMTK2 SNRPB2 FAF2 SLC25A21 FAM216A LRSAM1 CBY1 FRRS1 TMEM74 CIMAP1B FOXI1 DRC9 ADAMTS3 DNAJC4
SCYL1 STXBP4 TRIM31 KBTBD8 SCRN2 CCDC59 MUC5AC VOPP1 NCKAP5 DNTTIP1 TMEM192 MIR34A RPS24 ARPP19 SLC14A1 HLA-C ITIH2 RAPH1 TFR2 PDLIM5 PCYOX1 RAB32 RAB3B ARL4A SULT2B1
ACSM3 ITPKA LPP IRX5 PARP14 DEFB1 PLEKHA6 IFRD2 NNAT CAVIN1 PLA2G7 PXMP2 KCNJ3 NFYA PREP ENTPD2 HDAC6 IL13RA2 CPOX SLIT3 SPAG9 H2BC5 SLC39A6 HEXA FBXO9
SLBP PAX3 RIT1 TUFM COX8A RAD18 EXT1 RBMX CACNA1H PRKAB2 PPP1R1A GDF2 TSPAN7 ARHGAP9 TMEM69 XKR5 TGS1 NPTXR COPS3 DNTT CHID1 MRPS18C RPRD1B ZC3HAV1L MARVELD2
MYO1G ADAT1 STX4 MIR206 CELA1 GLIS1 RBM6 TM4SF5 MIR30D CASKIN1 CAPN3 UPK1B EPHA8 MTIF2 NEK8 PDCD7 PARN PPP4R2 MRPL27 CA1 ATP9B SCGB3A1 LYRM1 PIGH CLDN9
BBS1 JAGN1 SF3A3 SEMA3G THOC5 SOCS7 ASB3 CEACAM5 CNIH2 CWF19L2 FUBP3 SMU1 MAML1 HERC3 HSPBP1 ZCCHC14 CPVL TLCD5 PREX2 ARHGAP25 CCDC88B FCSK DNAI4 KCNK15 GALC
EMC8 IKZF5 LIMD1 RSPO1 MFF CYB561D2 LRRC8E RAP1GDS1 SH3TC1 UNC5A UBA6 NCAPH2 ZNRF2 SSH1 CENPT E4F1 GPR180 AP3B1 FGFBP3 AGER SERPINB8 MRPL12 CTNND1 EIF3C CD34
IRF8 DNAJC12 RGS10 ACVR2B NOP58 ARL4D RCN1 CENPI ABCA5 LGR4 RAB20 FETUB DYNC1H1 ST14 RALGDS ZBTB10 MAPK7 SRPK2 SLC2A9 YPEL5 GNMT CFTR
